Organism: Homo sapiens
Source: Human Phenotype Ontology gene annotations (part 1 of 3)

Genes with this phenotype in their diseases (638):
- ABCA1: Tangier disease (OMIM:205400)
- ABCB11 (ATP binding cassette subfamily B member 11): progressive familial intrahepatic cholestasis type 3 (OMIM:602347, 2/2); benign recurrent intrahepatic cholestasis type 2 (OMIM:605479); progressive familial intrahepatic cholestasis type 2 (OMIM:601847)
- ABCB4: progressive familial intrahepatic cholestasis type 3 (OMIM:602347, 2/2)
- ABCC2: Dubin-Johnson syndrome (ORPHA:234, occasional)
- ABCC8: Autosomal dominant hyperinsulinism due to SUR1 deficiency (ORPHA:276575, occasional)
- ABCD3: congenital bile acid synthesis defect 5 (OMIM:616278, 1/1)
- ABHD5: Dorfman-Chanarin disease (OMIM:275630); Neutral lipid storage disease with ichthyosis (ORPHA:98907, frequent)
- ACADM (acyl-CoA dehydrogenase medium chain): Medium chain acyl-CoA dehydrogenase deficiency (ORPHA:42, frequent); medium chain acyl-CoA dehydrogenase deficiency (OMIM:201450)
- ACADVL: very long chain acyl-CoA dehydrogenase deficiency (OMIM:201475, 3/3); Very long chain acyl-CoA dehydrogenase deficiency (ORPHA:26793, occasional)
- ACAT1: Beta-ketothiolase deficiency (ORPHA:134, occasional)
- ACD: Dyskeratosis congenita (ORPHA:1775, occasional)
- ACOX1: Peroxisomal acyl-CoA oxidase deficiency (ORPHA:2971, frequent); peroxisomal acyl-CoA oxidase deficiency (OMIM:264470)
- ADA: Omenn syndrome (ORPHA:39041, very frequent); severe combined immunodeficiency, autosomal recessive, T cell-negative, B cell-negative, NK cell-negative, due to adenosine deaminase deficiency (OMIM:102700)
- ADA2: deficiency of adenosine deaminase 2 (OMIM:615688, 11/14)
- ADAMTSL2: geleophysic dysplasia 1 (OMIM:231050, 5/17); Geleophysic dysplasia (ORPHA:2623, occasional)
- ADAR: Aicardi-Goutieres syndrome 6 (OMIM:615010, 1/14)
- ADRA2A: lipodystrophy, familial partial, type 8 (OMIM:620679, 1/3)
- AGA: Aspartylglucosaminuria (ORPHA:93, occasional); aspartylglucosaminuria (OMIM:208400)
- AGGF1: Capillary-lymphatic-venous malformation with segmental distribution (ORPHA:90308, occasional)
- AGL: glycogen storage disease III (OMIM:232400)
- AGPAT2: congenital generalized lipodystrophy type 1 (OMIM:608594, 8/8)
- AGR2: respiratory infections, recurrent, and failure to thrive with or without diarrhea (OMIM:620233, 4/13)
- AHDC1: AHDC1-related intellectual disability - obstructive sleep apnea - mild dysmorphism syndrome (OMIM:615829, 1/4)
- AK2: reticular dysgenesis (OMIM:267500, 1/1)
- AKR1D1: congenital bile acid synthesis defect 2 (OMIM:235555); Congenital bile acid synthesis defect type 2 (ORPHA:79303, frequent)
- AKT2: AKT2-related familial partial lipodystrophy (ORPHA:79085, very frequent)
- ALDH1A2: diaphragmatic hernia 4, with cardiovascular defects (OMIM:620025, 1/3)
- ALDOA: glycogen storage disease due to aldolase A deficiency (OMIM:611881, 1/1)
- ALDOB: hereditary fructose intolerance (OMIM:229600); Hereditary fructose intolerance (ORPHA:469, occasional)
- ALG1: ALG1-congenital disorder of glycosylation (OMIM:608540, 1/1)
- ALG13: developmental and epileptic encephalopathy, 36 (OMIM:300884, 1/1)
- ALG2: ALG2-CDG (ORPHA:79326, occasional); congenital disorder of glycosylation, type Ii (OMIM:607906, 1/1)
- ALG8 (ALG8 alpha-1,3-glucosyltransferase): Isolated polycystic liver disease (ORPHA:2924, very frequent); ALG8-congenital disorder of glycosylation (OMIM:608104, 1/1)
- ALG9: ALG9-congenital disorder of glycosylation (OMIM:608776, 2/2); ALG9-CDG (ORPHA:79328, frequent)
- ALMS1 (ALMS1 centrosome and basal body associated protein): Alström syndrome (ORPHA:64, occasional); Alstrom syndrome (OMIM:203800)
- AMACR: congenital bile acid synthesis defect 4 (OMIM:214950, 1/1)
- ANK1: Hereditary spherocytosis (ORPHA:822, frequent)
- ANTXR1: GAPO syndrome (OMIM:230740)
- AP3B1: Hermansky-Pudlak syndrome 2 (OMIM:608233, 1/1)
- AP3D1: Hermansky-Pudlak syndrome 10 (OMIM:617050, 1/1)
- APOA1: (OMIM:620657, 1/1)
- APOC2: familial apolipoprotein C-II deficiency (OMIM:207750, 4/6)
- APOE: Dysbetalipoproteinemia (ORPHA:412, frequent)
- ARG1: arginase deficiency (OMIM:207800, 1/1)
- ARL13B: Joubert syndrome 8 (OMIM:612291, 1/1)
- ARPC5: immunodeficiency 113 with autoimmunity and autoinflammation (OMIM:620565, 2/2)
- ARSB: mucopolysaccharidosis type 6 (OMIM:253200, 10/28)
- ASAH1: Farber lipogranulomatosis (OMIM:228000)
- ASL (argininosuccinate lyase): Argininosuccinic aciduria (ORPHA:23, frequent); argininosuccinic aciduria (OMIM:207900)
- ASS1: citrullinemia type I (OMIM:215700)
- ASXL1: Systemic mastocytosis with associated hematologic neoplasm (ORPHA:98849, occasional)
- ATAD3A: pontocerebellar hypoplasia, hypotonia, and respiratory insufficiency syndrome, neonatal lethal (OMIM:618810, 4/4)
- ATP5F1A: Isolated ATP synthase deficiency (ORPHA:254913, occasional)
- ATP5F1D: Isolated ATP synthase deficiency (ORPHA:254913, occasional)
- ATP5F1E: Isolated ATP synthase deficiency (ORPHA:254913, occasional)
- ATP5MK: Isolated ATP synthase deficiency (ORPHA:254913, occasional)
- ATP5PO: Isolated ATP synthase deficiency (ORPHA:254913, occasional)
- ATP6AP1: immunodeficiency 47 (OMIM:300972, 11/14)
- ATP6AP2: congenital disorder of glycosylation, type IIr (OMIM:301045)
- ATP6V1B2: Zimmermann-Laband syndrome (ORPHA:3473, occasional)
- ATP7B (ATPase copper transporting beta): Wilson disease (OMIM:277900, 2/2); Wilson disease (ORPHA:905, very frequent)
- ATP8B1 (ATPase phospholipid transporting 8B1): progressive familial intrahepatic cholestasis type 3 (OMIM:602347, 2/2); benign recurrent intrahepatic cholestasis 1 (OMIM:243300); progressive familial intrahepatic cholestasis type 1 (OMIM:211600, 32/33)
- ATPAF2: Isolated ATP synthase deficiency (ORPHA:254913, occasional); mitochondrial complex V (ATP synthase) deficiency, nuclear type 1 (OMIM:604273, 1/1)
- ATRX: Neuroendocrine tumor of stomach (ORPHA:100075, occasional)
- AUH: 3-methylglutaconic aciduria type 1 (ORPHA:67046, occasional)
- B4GALT1 (beta-1,4-galactosyltransferase 1): B4GALT1-CDG (ORPHA:79332, occasional)
- BAAT: bile acid conjugation defect 1 (OMIM:619232, 1/7)
- BAP1 (BRCA1 associated deubiquitinase 1): Pleural mesothelioma (ORPHA:50251, occasional)
- BMP2: hemochromatosis type 1 (OMIM:235200)
- BMP6 (bone morphogenetic protein 6): Symptomatic form of HFE-related hemochromatosis (ORPHA:465508, frequent)
- BOLA3 (bolA family member 3): multiple mitochondrial dysfunctions syndrome 2 (OMIM:614299, 1/1); Multiple mitochondrial dysfunctions syndrome type 2 (ORPHA:401874, occasional)
- BRAF (B-Raf proto-oncogene, serine/threonine kinase): Noonan syndrome (ORPHA:648, frequent)
- BSCL2: Progressive encephalopathy-severe neurodegeneration-lipodystrophy syndrome (ORPHA:363400, occasional); congenital generalized lipodystrophy type 2 (OMIM:269700); severe neurodegenerative syndrome with lipodystrophy (OMIM:615924, occasional)
- BTD: biotinidase deficiency (OMIM:253260)
- BTNL2: Sarcoidosis (ORPHA:797, occasional); sarcoidosis, susceptibility to, 2 (OMIM:612387)
- C1QBP (complement C1q binding protein): combined oxidative phosphorylation deficiency 33 (OMIM:617713, 1/4)
- C2orf69: combined oxidative phosphorylation deficiency 53 (OMIM:619423, 2/8)
- CA2: Osteopetrosis with renal tubular acidosis (ORPHA:2785, occasional)
- CALR: Budd-Chiari syndrome (ORPHA:131, frequent); Primary myelofibrosis (ORPHA:824, frequent); myelofibrosis (OMIM:254450, 2/2)
- CASP10: Autoimmune lymphoproliferative syndrome (ORPHA:3261, frequent); autoimmune lymphoproliferative syndrome type 2A (OMIM:603909, 1/1)
- CASR: neonatal severe primary hyperparathyroidism (OMIM:239200); Neonatal severe primary hyperparathyroidism (ORPHA:417, very frequent)
- CAV1: congenital generalized lipodystrophy type 3 (OMIM:612526)
- CAVIN1: congenital generalized lipodystrophy type 4 (OMIM:613327, 2/3)
- CBL: Noonan syndrome (ORPHA:648, frequent)
- CBS: Homocystinuria due to cystathionine beta-synthase deficiency (ORPHA:394, occasional)
- CC2D2A: Joubert syndrome with hepatic defect (ORPHA:1454, very frequent)
- CCDC47: trichohepatoneurodevelopmental syndrome (OMIM:618268, 2/4)
- CD19: immunodeficiency, common variable, 2 (OMIM:240500)
- CD27: lymphoproliferative syndrome 2 (OMIM:615122, 2/2)
- CD28: Sézary syndrome (ORPHA:3162, frequent); Classic mycosis fungoides (ORPHA:2584, occasional)
- CD4: Whipple disease (ORPHA:3452, frequent)
- CD40LG (CD40 ligand): hyper-IgM syndrome type 1 (OMIM:308230)
- CD55: protein-losing enteropathy (OMIM:226300)
- CD81: immunodeficiency, common variable, 6 (OMIM:613496, 1/1)
- CD96: C syndrome (OMIM:211750)
- CDAN1: anemia, congenital dyserythropoietic, type 1a (OMIM:224120, 1/1)
- CDIN1: congenital dyserythropoietic anemia type type 1B (OMIM:615631)
- CDKN1C: Beckwith-Wiedemann syndrome (OMIM:130650)
- CFTR: cystic fibrosis (OMIM:219700, 1/71)
- CHD7: Omenn syndrome (ORPHA:39041, very frequent)
- CIDEC: CIDEC-related familial partial lipodystrophy (OMIM:615238, 1/1); CIDEC-related familial partial lipodystrophy (ORPHA:435651, very frequent)
- CLCN7: hypopigmentation, organomegaly, and delayed myelination and development (OMIM:618541, 2/2); autosomal recessive osteopetrosis 4 (OMIM:611490, 1/2); Autosomal recessive malignant osteopetrosis (ORPHA:667, very frequent)
- CLDN1: Neonatal ichthyosis-sclerosing cholangitis syndrome (ORPHA:59303, very frequent); neonatal ichthyosis-sclerosing cholangitis syndrome (OMIM:607626, 4/4)
- CNTNAP2: CNTNAP2-related developmental and epileptic encephalopathy (ORPHA:163681, occasional)
- COA8: Non-progressive predominantly posterior cavitating leukoencephalopathy with peripheral neuropathy (ORPHA:436271, frequent)
- COG4: COG4-congenital disorder of glycosylation (OMIM:613489, occasional)
- COG5: COG5-CDG (ORPHA:263487, occasional)
- COG6: COG6-congenital disorder of glycosylation (OMIM:614576, 5/8)
- COG7: COG7-congenital disorder of glycosylation (OMIM:608779, 2/2); COG7-CDG (ORPHA:79333, frequent)
- COX10: mitochondrial complex IV deficiency, nuclear type 1 (OMIM:220110)
- COX14: mitochondrial complex IV deficiency, nuclear type 10 (OMIM:619053, 1/1)
- COX15: mitochondrial complex IV deficiency, nuclear type 1 (OMIM:220110)
- COX4I2: Exocrine Pancreatic Insufficiency, Dyserythropoietic Anemia, and Calvarial Hyperostosis (OMIM:612714, 2/5)
- COX5A: mitochondrial complex IV deficiency, nuclear type 20 (OMIM:619064)
- COX6B1: mitochondrial complex IV deficiency, nuclear type 1 (OMIM:220110)
- CPOX (coproporphyrinogen oxidase): hereditary coproporphyria (OMIM:121300); harderoporphyria (OMIM:618892)
- CPT1A: Carnitine palmitoyl transferase 1A deficiency (ORPHA:156, frequent); carnitine palmitoyl transferase 1A deficiency (OMIM:255120, 1/1)
- CPT2: Carnitine palmitoyl transferase II deficiency, severe infantile form (ORPHA:228305, occasional); Carnitine palmitoyl transferase II deficiency, neonatal form (ORPHA:228308, frequent); Carnitine Palmitoyltransferase II Deficiency, Infantile (OMIM:600649, 1/1); 1 more
- CR2: immunodeficiency, common variable, 2 (OMIM:240500)
- CTC1: Dyskeratosis congenita (ORPHA:1775, occasional)
- CTLA4: autoimmune lymphoproliferative syndrome due to CTLA4 haploinsufficiency (OMIM:616100, 17/130); Sézary syndrome (ORPHA:3162, frequent); Classic mycosis fungoides (ORPHA:2584, occasional); 1 more
- CTNNB1: Pediatric hepatocellular carcinoma (ORPHA:33402, very frequent)
- CTNS: nephropathic cystinosis (OMIM:219800)
- CYBA: Chronic granulomatous disease (ORPHA:379, very frequent); granulomatous disease, chronic, autosomal recessive, cytochrome b-negative (OMIM:233690)
- CYBB: Chronic granulomatous disease (ORPHA:379, very frequent); granulomatous disease, chronic, X-linked (OMIM:306400, 1/1)
- CYBC1 (cytochrome b-245 chaperone 1): Chronic granulomatous disease (ORPHA:379, very frequent)
- CYP27B1: Hypocalcemic vitamin D-dependent rickets (ORPHA:289157, occasional)
- CYP2R1: Hypocalcemic vitamin D-dependent rickets (ORPHA:289157, occasional)
- CYP7B1 (cytochrome P450 family 7 subfamily B member 1): congenital bile acid synthesis defect 3 (OMIM:613812, 1/1)
- DCDC2: nephronophthisis 19 (OMIM:616217, 2/2); isolated neonatal sclerosing cholangitis (OMIM:617394, 1/7)
- DCLRE1C: Omenn syndrome (OMIM:603554); severe combined immunodeficiency due to DCLRE1C deficiency (OMIM:602450, 1/1); Omenn syndrome (ORPHA:39041, very frequent)
- DDRGK1: spondyloepimetaphyseal dysplasia, Shohat type (OMIM:602557)
- DEF6: immunodeficiency 87 and autoimmunity (OMIM:619573, 2/3)
- DGUOK: mitochondrial DNA depletion syndrome 3 (hepatocerebral type) (OMIM:251880); portal hypertension, noncirrhotic (OMIM:617068, 1/8)
- DHCR7: Smith-Lemli-Opitz syndrome (OMIM:270400, 1/1)
- DHDDS: (OMIM:621567, 1/1); retinitis pigmentosa 59 (OMIM:613861)
- DHFR: constitutional megaloblastic anemia with severe neurologic disease (OMIM:613839)
- DHRSX: congenital disorder of glycosylation, type 1DD (OMIM:301133, 2/4)
- DIS3L2 (DIS3 like 3'-5' exoribonuclease 2): Perlman syndrome (ORPHA:2849, very frequent)
- DKC1: Dyskeratosis congenita (ORPHA:1775, occasional)
- DLD: Pyruvate dehydrogenase E3 deficiency (ORPHA:2394, frequent); pyruvate dehydrogenase E3 deficiency (OMIM:246900, occasional)
- DLK1: Kagami-Ogata syndrome due to paternal uniparental disomy of chromosome 14 (ORPHA:96334, occasional)
- DNAJC21: Shwachman-Diamond syndrome (ORPHA:811, very rare); Shwachman-Diamond syndrome 1 (OMIM:260400)
- DNASE1L3: Hypocomplementemic urticarial vasculitis (ORPHA:36412, occasional)
- DOCK11: autoinflammatory disease, multisystem, with immune dysregulation, X-linked (OMIM:301109, 2/4)
- DOCK2: DOCK2 deficiency (OMIM:616433, 1/5)
- DPAGT1: DPAGT1-CDG (ORPHA:86309, occasional)
- DPM1: congenital disorder of glycosylation type 1E (OMIM:608799); DPM1-CDG (ORPHA:79322, occasional)
- DPM2: Congenital muscular dystrophy with intellectual disability and severe epilepsy (ORPHA:329178, occasional)
- DYNC2LI1: short-rib thoracic dysplasia 15 with polydactyly (OMIM:617088)
- EARS2: leukoencephalopathy-thalamus and brainstem anomalies-high lactate syndrome (OMIM:614924, occasional)
- EFL1: Shwachman-Diamond syndrome (ORPHA:811, very rare); Shwachman-Diamond syndrome 2 (OMIM:617941, 1/6)
- EIF2AK3: Wolcott-Rallison syndrome (ORPHA:1667, occasional); Wolcott-Rallison syndrome (OMIM:226980)
- EPB42: Hereditary spherocytosis (ORPHA:822, frequent)
- ERBB3: Familial Erythroleukemia (OMIM:133180)
- ERCC1: Cockayne syndrome type 2 (ORPHA:90322, occasional)
- ERCC4 (ERCC excision repair 4, endonuclease catalytic subunit): Cockayne syndrome type 1 (ORPHA:90321, occasional)
- ERCC6: Cockayne syndrome type 2 (OMIM:133540); Cockayne syndrome type 3 (ORPHA:90324, occasional); Cockayne syndrome type 1 (ORPHA:90321, occasional); 1 more
- ERCC8: Cockayne syndrome type 1 (OMIM:216400); Cockayne syndrome type 3 (ORPHA:90324, occasional); Cockayne syndrome type 1 (ORPHA:90321, occasional); 1 more
- ETFA: multiple acyl-CoA dehydrogenase deficiency (OMIM:231680)
- ETFB: multiple acyl-CoA dehydrogenase deficiency (OMIM:231680)
- ETFDH: multiple acyl-CoA dehydrogenase deficiency (OMIM:231680)
- EWSR1: Desmoplastic small round cell tumor (ORPHA:83469, frequent)
- EXTL3: Skeletal dysplasia-T-cell immunodeficiency-developmental delay syndrome (ORPHA:508533, occasional)
- F5: Budd-Chiari syndrome (ORPHA:131, frequent)
- FAH (fumarylacetoacetate hydrolase): tyrosinemia type I (OMIM:276700, 10/17); Tyrosinemia type 1 (ORPHA:882, occasional)
- FAM111B: hereditary sclerosing poikiloderma with tendon and pulmonary involvement (OMIM:615704, 1/7)
- FAS: Autoimmune lymphoproliferative syndrome (ORPHA:3261, frequent); autoimmune lymphoproliferative syndrome type 1 (OMIM:601859)
- FASLG: Autoimmune lymphoproliferative syndrome (ORPHA:3261, frequent); autoimmune lymphoproliferative syndrome type 1 (OMIM:601859)
- FASTKD2: mitochondrial complex IV deficiency, nuclear type 1 (OMIM:220110)
- FBN1: geleophysic dysplasia 2 (OMIM:614185, 5/19); Geleophysic dysplasia (ORPHA:2623, occasional)
- FBP1: Fructose-1,6-bisphosphatase deficiency (ORPHA:348, occasional); fructose-1,6-bisphosphatase deficiency (OMIM:229700)
- FBXL4: mitochondrial DNA depletion syndrome 13 (OMIM:615471, 1/2)
- FCGR2A: cystic fibrosis (OMIM:219700, 1/71)
- FDX2: mitochondrial myopathy, episodic, with optic atrophy and reversible leukoencephalopathy (OMIM:251900)
- FERMT3: leukocyte adhesion deficiency 3 (OMIM:612840)
- FGA: familial visceral amyloidosis (OMIM:105200)
- FH: Fumaric aciduria (ORPHA:24, occasional)
- FLNA: Melnick-Needles syndrome (OMIM:309350, 1/1)
- FLNC: Familial isolated restrictive cardiomyopathy (ORPHA:75249, occasional)
- FLVCR1: neurodevelopmental disorder with microcephaly, absent speech, and hypotonia (OMIM:621060, 1/1)
- FOCAD (focadhesin): liver disease, severe congenital (OMIM:619991, 10/14)
- FOXRED1: Isolated complex I deficiency (ORPHA:2609, very frequent)
- FUCA1: Fucosidosis (ORPHA:349, very frequent); fucosidosis (OMIM:230000)
- G6PC1: glycogen storage disease due to glucose-6-phosphatase deficiency type IA (OMIM:232200, 5/5)
- G6PC3: autosomal recessive severe congenital neutropenia due to G6PC3 deficiency (OMIM:612541)
- GAA: Glycogen storage disease due to acid maltase deficiency, infantile onset (ORPHA:308552, very frequent); glycogen storage disease II (OMIM:232300)
- GALE (UDP-galactose-4-epimerase): thrombocytopenia 13, syndromic (OMIM:620776, 2/4); galactose epimerase deficiency (OMIM:230350)
- GALK1: Galactokinase deficiency (ORPHA:79237, occasional)
- GALM: Galactose mutarotase deficiency (ORPHA:570422, very rare)
- GALNS: mucopolysaccharidosis type 4A (OMIM:253000)
- GALT: classic galactosemia (OMIM:230400); Classic galactosemia (ORPHA:79239, frequent)
- GATA2: GATA2 deficiency spectrum (ORPHA:228423, frequent)
- GBA1: Gaucher disease type 3 (ORPHA:77261, very frequent); Gaucher disease type 2 (ORPHA:77260, very frequent); Gaucher disease type 1 (ORPHA:77259, very frequent); 5 more
- GCDH (glutaryl-CoA dehydrogenase): glutaryl-CoA dehydrogenase deficiency (OMIM:231670)
- GeneID:105259599: Beckwith-Wiedemann syndrome (OMIM:130650)
- GFM1: Hepatoencephalopathy due to combined oxidative phosphorylation defect type 1 (ORPHA:137681, occasional); hepatoencephalopathy due to combined oxidative phosphorylation defect type 1 (OMIM:609060)
- GIMAP5: portal hypertension, noncirrhotic, 2 (OMIM:619463, 1/9)
- GLB1: GM1 gangliosidosis type 1 (OMIM:230500, 104/122); GM1 gangliosidosis type 2 (OMIM:230600, 1/1); mucopolysaccharidosis type 4B (OMIM:253010, 2/9)
- GLIS3: neonatal diabetes mellitus with congenital hypothyroidism (OMIM:610199)
- GLRX5: sideroblastic anemia 3 (OMIM:616860)
- GNE: Sialuria (ORPHA:3166, very frequent); sialuria (OMIM:269921, 3/3)
- GNMT: glycine N-methyltransferase deficiency (OMIM:606664)
- GNPTAB: mucolipidosis type II (OMIM:252500, 1/7); mucolipidosis type III, alpha/beta (OMIM:252600, 6/13)
- GNS: mucopolysaccharidosis type 3D (OMIM:252940, 1/3)
- GON4L: Li-Takada-Miyake syndrome (OMIM:621212, 1/1)
- GPC3 (glypican 3): Simpson-Golabi-Behmel syndrome (ORPHA:373, very frequent); Simpson-Golabi-Behmel syndrome type 1 (OMIM:312870, 2/7)
- GPC4: Simpson-Golabi-Behmel syndrome (ORPHA:373, very frequent)
- GPD1: transient infantile hypertriglyceridemia and hepatosteatosis (OMIM:614480, 8/8)
- GPI: Hemolytic anemia due to glucophosphate isomerase deficiency (ORPHA:712, frequent)
- GPIHBP1: hyperlipoproteinemia, type 1D (OMIM:615947, 1/1)
- GPR35: Primary sclerosing cholangitis (ORPHA:171, frequent)
- GUCY2D: Leber congenital amaurosis 1 (OMIM:204000)
- GUK1: mitochondrial DNA depletion syndrome-21 (OMIM:621071, 1/4)
- GUSB: mucopolysaccharidosis type 7 (OMIM:253220, 2/3)
- HADHA: Long chain 3-hydroxyacyl-CoA dehydrogenase deficiency (ORPHA:5, frequent); long chain 3-hydroxyacyl-CoA dehydrogenase deficiency (OMIM:609016)
- HAMP: hemochromatosis type 2B (OMIM:613313)
- HBA1: Hemoglobin Bart's fetalis syndrome (ORPHA:163596, frequent); hemoglobin H disease (OMIM:613978)
- HBA2: Hemoglobin Bart's fetalis syndrome (ORPHA:163596, frequent); hemoglobin H disease (OMIM:613978)
- HBB: Hereditary persistence of fetal hemoglobin-beta-thalassemia syndrome (ORPHA:46532, frequent); sickle cell disease (OMIM:603903); dominant beta-thalassemia (OMIM:603902, 1/1); 2 more
- HBG1: Hereditary persistence of fetal hemoglobin-beta-thalassemia syndrome (ORPHA:46532, frequent)
- HBG2: Hereditary persistence of fetal hemoglobin-beta-thalassemia syndrome (ORPHA:46532, frequent); cyanosis, transient neonatal (OMIM:613977, occasional)
- HCK: autoinflammation with pulmonary and cutaneous vasculitis (OMIM:620296, 1/1)
- HEXB: Sandhoff disease (OMIM:268800, 1/5)
- HFE: Symptomatic form of HFE-related hemochromatosis (ORPHA:465508, frequent); hemochromatosis type 1 (OMIM:235200)
- HGSNAT: mucopolysaccharidosis type 3C (OMIM:252930, 1/11)
- HJV: hemochromatosis type 2A (OMIM:602390, 7/7)

Phenotype: Hepatomegaly
Abnormally increased size of the liver.
Identifier: HP:0002240
Synonyms: Enlarged liver
Parent terms: is a Visceromegaly; is a Abnormal liver morphology
Child terms with annotated genes: Hepatosplenomegaly (175); Fluctuating hepatomegaly (1)
